Organism: Homo sapiens
Source: Enrichr library Jensen TISSUES
Set type: genes or proteins expressed in a tissue or cell type
Resource: http://tissues.jensenlab.org/

Genes (17):
CSF2, FAXDC2, GATA1, GFI1B, GP1BA, GP6, IL3, ITGA2B, ITGB3, LY6G5C, LY6G6E, MPL, NBEAL2, NFE2, PF4, RAB38, THPO

Gene set: Megakaryocyte_cell_line
